Disease: autosomal dominant tubulointerstitial kidney disease 2
Species: Xenopus tropicalis
Database: Alliance of Genome Resources disease annotations
Description: An autosomal dominant tubulointerstitial kidney disease characterized by adult onset of impaired renal function and salt wasting resulting in chronic renal insufficiency and end-stage renal failure by the sixth decade that has material basis in eterozygous mutation in the MUC1 gene on chromosome 1q22.
Identifier: DOID:0061118
Synonyms: ADMCKD1; ADTKD2; AUTOSOMAL DOMINANT MEDULLARY CYSTIC KIDNEY DISEASE WITH OR WITHOUT HYPERURICEMIA; MCKD1; medullary cystic kidney disease 1; medullary cystic kidney disease, autosomal dominant
Parent terms: is a autosomal dominant tubulointerstitial kidney disease
Evidence codes: IEA electronic annotation

Associated genes (1):
- muc1 (mucin 1, cell surface associated): implicated via orthology, IEA based on MUC1 (Hsa)
